# T cell activation

Organism: Macaca mulatta
Source: Gene Ontology annotations
Aspect: biological process
Evidence codes: IBA biological aspect of ancestor; IEA electronic annotation

The change in morphology and behavior of a mature or immature T cell resulting from exposure to a mitogen, cytokine, chemokine, cellular ligand, or an antigen for which it is specific.

Genes annotated directly (1):
- CD70 (CD70 molecule): involved in, IEA; IBA

Genes annotated directly: involved in, IEA (28):
- CD38 (CD38 molecule)
- CD44 (CD44 molecule)
- CD80 (CD80 molecule)
- CD86 (CD86 molecule)
- CD8A (CD8 subunit alpha)
- CUL4A (cullin 4A)
- DCAF12 (DDB1 and CUL4 associated factor 12)
- DPP4 (dipeptidyl peptidase 4)
- FOXP3 (forkhead box P3)
- GJA1 (gap junction protein alpha 1)
- GRB2 (growth factor receptor bound protein 2)
- IL4 (interleukin 4)
- ITGAL (integrin subunit alpha L)
- ITK (IL2 inducible T cell kinase)
- LCK (LCK proto-oncogene, Src family tyrosine kinase)
- NCK1 (NCK adaptor protein 1)
- NLRC3 (NLR family CARD domain containing 3)
- NOC4L (nucleolar complex associated 4 homolog)
- PDCD5 (programmed cell death 5)
- PECAM1 (platelet and endothelial cell adhesion molecule 1)
- PTPN6 (protein tyrosine phosphatase non-receptor type 6)
- RBX1 (ring-box 1)
- SLA2 (Src like adaptor 2)
- SMAD3 (SMAD family member 3)
- SOS1 (SOS Ras/Rac guanine nucleotide exchange factor 1)
- TRAF2 (TNF receptor associated factor 2)
- TRAF3IP2 (TRAF3 interacting protein 2)
- ZAP70 (zeta chain of T cell receptor associated protein kinase 70)

Genes annotated directly: involved in, IBA; IEA (4):
- TREML2 (triggering receptor expressed on myeloid cells like 2)
- RASGRP1 (RAS guanyl releasing protein 1)
- CD28 (CD28 molecule)
- ADA (adenosine deaminase)

Genes annotated directly: involved in, IBA (10):
CD4, CD84, F7HDN1, HSH2D, HSPD1, LOC693438, SH2D2A, SLAMF6, SLAMF7, SLAMF9

Further genes annotated to more specific terms (126):
A0A1D5QFT2 A0A1D5QGH4 ADAM17 AIRE ANXA1 AP3B1 ASCL2 ATF2 BAG6 BATF BTNL8 CCL19 CCL21 CCR7 CD1C CD209 CD3D CD3E CD3G CD74 CDH26 CHD7 CLEC2A CLEC2B CLEC2D
CLEC4A CRTAM CTPS1 DLL4 ELF4 ENTPD7 EOMES F2RL1 FADD FOXN1 GATA3 GLI3 GPR183 ICAM1 ICOS ICOSLG IFNA10 IFNA13 IFNB1 IFNK IKZF3 IL10 IL12B IL21 IL6
INS IRF4 JAG2 KAT7 KIT KLRC1 KLRF1 KMT2A LCP1 LEP LEPR LFNG LILRB1 LMBR1L LOC106995851 LOC106996466 LOC694631 LOC697527 LOC709755 LOC710487 LOC710568 LOC710751 LOC711329 MAMU-E MDK
MEN1 MIC1 MICB MR1 MSN MTOR MYB NCR3 NHEJ1 NXPE3 PDP2 PIK3R1 PLXNA1 PRR7 PTCRA PTPRC RABL3 RAG1 RHOA RHOH RIPK3 RORA RSAD2 SEMA4A SEMA6D
SHH SNAP23 SOX13 SOX4 SPI1 SPN STAT4 STOML2 STX11 STXBP2 TBK1 TBX21 TGFB1 THEMIS TMEM98 TNFSF18 TNFSF8 TOX TREM2 TYROBP USP44 VAMP8 ZBTB46 ZBTB7B ZFP36L1
ZFP36L2

Identifier: GO:0042110
Synonyms: T lymphocyte activation; T-cell activation; T-lymphocyte activation
Parent terms: is a lymphocyte activation
Child terms with annotated genes: establishment of T cell polarity (5); T cell activation involved in immune response (47); T cell differentiation (85); T cell proliferation (10); gamma-delta T cell activation (5); alpha-beta T cell activation (52)
